Organism: Homo sapiens
Source: Gene Ontology annotations
Aspect: molecular function
Evidence codes: IBA biological aspect of ancestor; IDA direct assay; IEA electronic annotation; NAS non-traceable author statement; TAS traceable author statement

Genes annotated directly (1):
- RFK: enables, NAS PMID:12623014; IDA PMID:19641494; TAS; IEA; 1 more

GO term: riboflavin kinase activity
Catalysis of the reaction: ATP + riboflavin = ADP + FMN + 2 H+.
Identifier: GO:0008531
Parent terms: is a kinase activity; is a phosphotransferase activity, alcohol group as acceptor
